Organism: Homo sapiens
Source: miEAA, NPInter mature

microRNAs (8):
- hsa-miR-218-1-3p
- hsa-miR-296-3p
- hsa-miR-330-3p
- hsa-miR-488-3p
- hsa-miR-495-3p
- hsa-miR-5688
- hsa-miR-6835-3p
- hsa-miR-9-5p

microRNA set: NONHSAG051401
